Organism: Rattus norvegicus
Source: Gene Ontology annotations
Aspect: biological process
Evidence codes: IBA biological aspect of ancestor; IEA electronic annotation; ISO sequence orthology; ISS sequence or structural similarity

Genes annotated directly (7):
- Tacc2 (transforming, acidic coiled-coil containing protein 2): acts upstream of or within, ISO | involved in, IEA
- Klhl42 (kelch-like family, member 42): involved in, IEA; ISO
- Tacc1 (transforming, acidic coiled-coil containing protein 1): acts upstream of or within, ISO | involved in, IEA
- Cep120 (centrosomal protein 120): acts upstream of or within, ISO
- Macf1 (microtubule-actin crosslinking factor 1): involved in, ISS; IBA; ISO
- Tacc3 (transforming, acidic coiled-coil containing protein 3): acts upstream of or within, ISO | involved in, IEA
- Diaph1 (diaphanous-related formin 1): involved in, ISO

Genes annotated directly: involved in, ISS; ISO (6):
- Apc (APC regulator of WNT signaling pathway)
- Clasp2 (cytoplasmic linker associated protein 2)
- Erbb2 (erb-b2 receptor tyrosine kinase 2)
- Gsk3b (glycogen synthase kinase 3 beta)
- Map10 (microtubule-associated protein 10)
- Memo1 (mediator of cell motility 1)

Further genes annotated to more specific terms (280):
Map1a, Clip3, Tubb5, Plk2, Rufy4, Xrcc3, Cfap69, Rnase9, Pkhd1, Aurkb, Hdgfl3, Map1b, Rbm14, Cdk5rap2, Cnih2, Rsph4a, Tac3, Ripor2, Cib1, Mapk8, Poc1b, Clip1, Dctn1, Epha3, Catsper1,
Fnta, Grk2, Rgn, Clip2, Chmp5, Trpv4, Patj, Drc1, Nav3, Ankrd53, Cdkn1b, Odad2, Chmp7, Rock1, Cep76, Kat2a, Kif21a, Kat2b, Tacr1, Borcs5, Drc2, Slc39a12, Diaph3, Capzb, Bbs2,
Ccdc39, Htr1a, Ift54, Gen1, Rhot1, Ocln, Prkaca, Fam107a, Map6d1, Eppin, Gba2, Stmn1, Fbxw5, Atf5, Bbof1, Tacr3, Tac4, Mid1, Ccdc15, Dyrk1a, Kif3a, Eml2, Arhgef7, Plk4, Mid1ip1,
Tppp, Camsap1, Dstl1, Trim37, Dync1h1, Pde4dip, Slain2, Tubb3, Irgc, Spag5, Mark4, Dixdc1, Rnf4, Tubb4b, Anxa5, Tubb6, Trim36, Numa1, Tpx2, Akap9, Cpap, Fgf13, Hnrnpu, Fsd1, Nubp1,
Chmp2b, Cfap206, LOC102551813, Ccr6, Hspa1a, Chmp4c, Prkaa1, Chmp1b, Agrn, Saxo6, Ttll6, Trim58, Sirt1, Stmn3, Rps3, Mcph1, Hspa1b, Senp6, Gas2l2, Rnf135, Vps4b, Cenatac, Ttc21b, Ppp2cal1, Atat1,
Lamp1, Hap1, Adam7, Pafah1b1, Nme7, Tex101, Chordc1, Hdac6, Map2, Pak1, Tmem67, Ppp1r35, Nat10, Cfap45, Cdk2ap2, Poc1a, Gas2l1, Ppp2ca, Ccdc88c, Drg1, Ccnf, AABR07025089.1, Ckap2, Map6, Cep131,
Cltc, Igbp1, Map9, Atxn7, Spag6l, Spice1, Fkbp4, Cep295, Ube2m, Prune1, Bicd2, Cep97, Cep70, Rock2, Fes, Spast, Inpp5j, Fntb, Mecp2, Chmp1a, Ccdc40, Cfap20, Eml3, Tpr, Cav3,
Dynlt2b, Defb1, Wdr62, Dnaaf1, Gpsm2, Mapre2, Semg1, Git1, Sgk1, Mapre1, Fez1, Ska1, Pkd1, Or4m1, Arhgef2, Tac1, Tacr2, Chmp6, Spef1, LOC102546674, Stmn2, Rufy3, Taok1, AABR07031491.2, Svs3a,
Gnai1, Dst, Azin1, Stil, Tubb4a, Gda, Bora, Parp3, Map4, Ckap5, Rae1, Nat9, Map1s, Stmn4, Prkaa2, Chmp4b, Rnase10, Tbcd, Rps3l1, Ska2, Plk1, Arl2, Ppp2cb, Mark2, Caly,
Xpo1, Mapre3, Kif9, Ckap2l, Eml4, Cyld, AABR07055527.1, Togaram1, Mkks, Kifc1, Dnah11, Mapt, Bbs4, Gsk3a, Specc1l, Cfap43, Svs3b, Stk11, Clxn, Ccsap, Mapk15, Iqcf1, Npm1, Cdk5r1, Bbs1,
Rhoa, Cfap298, Nup62, Bicd1, Efna5, Abl1, Wdr47, Bmerb1, Chmp2a, Kif18a, Prdm14, Snca, Trim46, Trim54, Wnt3a, Pdcd6ip, Camsap3, Clasp1, Ttbk2, Cdh5, Camsap2, Psrc1, Stmnd1, Slain1, Katnb1,
Dync1li1, Chmp3, Cav1, Ska3, Sass6

GO term: regulation of microtubule-based process
Any process that modulates the frequency, rate or extent of any cellular process that depends upon or alters the microtubule cytoskeleton.
Identifier: GO:0032886
Parent terms: is a regulation of cellular process
Regulates: regulates microtubule-based process
Child terms with annotated genes: regulation of spindle elongation (1); regulation of centrosome cycle (56); regulation of microtubule-based movement (72); regulation of microtubule cytoskeleton organization (176)
